Organism: Homo sapiens
Source: Harmonizome dataset DISEASES Curated Gene-Disease Association Evidence Scores
Set type: disease
Association: gene-disease associations by integrating evidence from manual literature curation
Measurement: association by literature curation

Genes (8):
DDB2, ERCC2, ERCC3, ERCC4, ERCC5, POLH, XPA, XPC

Gene list: xeroderma pigmentosum
An autosomal recessive disease that is characterized by a deficiency in the ability to repair ultraviolet damage that has_material_basis_in autosomal recessive inheritance of DNA repair. (Human Disease Ontology, DOID_0050427)
